Organism: Escherichia coli K-12
Source: Gene Ontology annotations
Aspect: molecular function
Evidence codes: IEA electronic annotation

Genes annotated directly (2):
- curA (NADPH-dependent curcumin/dihydrocurcumin reductase): enables, IEA
- wecC (UDP-N-acetyl-D-mannosamine dehydrogenase): enables, IEA

Further genes annotated to more specific terms (15):
tyrA, preA, dusC, dusA, fabI, hcaB, RdsA, murB, fadH, yhdH, preT, entA, cysG, dusB, nemA

GO term: oxidoreductase activity, acting on the CH-CH group of donors, NAD or NADP as acceptor
Catalysis of an oxidation-reduction (redox) reaction in which a CH-CH group acts as a hydrogen or electron donor and reduces NAD or NADP.
Identifier: GO:0016628
Parent terms: is a oxidoreductase activity, acting on the CH-CH group of donors
Child terms with annotated genes: dihydropyrimidine dehydrogenase (NAD+) activity (2); prephenate dehydrogenase (NADP+) activity (1); 2,3-dihydro-2,3-dihydroxybenzoate dehydrogenase activity (1); 2,4-dienoyl-CoA reductase (NADPH) activity (1); N-ethylmaleimide reductase activity (1); UDP-N-acetylmuramate dehydrogenase activity (1); prephenate dehydrogenase (NAD+) activity (1); enoyl-[acyl-carrier-protein] reductase [NAD(P)H] activity (1); 2,3-dihydroxy-2,3-dihydro-phenylpropionate dehydrogenase activity (1); precorrin-2 dehydrogenase activity (1); acryloyl-CoA reductase (NADPH) activity (1); curcumin reductase (NADP+) activity (1); RNA dihydrouridine synthase activity (4)
